GO term: mitogen-activated protein kinase kinase binding
Species: Homo sapiens
Database: Gene Ontology annotations
Description: Binding to a mitogen-activated protein kinase kinase, a protein that can phosphorylate a MAP kinase.
Identifier: GO:0031434
Synonyms: MAPKK binding
Parent terms: is a protein kinase binding
Aspect: molecular function
Evidence codes: IBA biological aspect of ancestor; IDA direct assay; IEA electronic annotation; IPI physical interaction

Genes annotated directly (7):
- ACE (angiotensin I converting enzyme): enables, IPI with MAP2K7 PMID:14615289
- TRIB3 (tribbles pseudokinase 3): enables, IBA
- PIN1 (peptidylprolyl cis/trans isomerase, NIMA-interacting 1): enables, IPI with UniProtKB:Q63932 PMID:20179103
- TAOK2 (TAO kinase 2): enables, IPI with MAP2K3 PMID:11279118; IPI with MAP2K6 PMID:11279118
- DAB2IP (DAB2 interacting protein): enables, IPI with MAP3K5 PMID:17389591
- TRIB2 (tribbles pseudokinase 2): enables, IBA
- TRIB1 (tribbles pseudokinase 1): enables, IDA PMID:15299019; IDA PMID:17452330; IBA

Genes annotated directly: enables, IEA (4):
- ARRB1 (arrestin beta 1)
- MAPK8IP1 (mitogen-activated protein kinase 8 interacting protein 1)
- KSR2 (kinase suppressor of ras 2)
- MAP3K11 (mitogen-activated protein kinase kinase kinase 11)
